# ZNF45 (zinc finger protein 45)

Organism: Homo sapiens
Source: ChEA3 tissue library, circulatory
Content: genes co-expressed with the factor in samples of this tissue

Co-expressed genes (300):
ZNF184 RNF34 HDAC8 ZNF410 SNX32 PMS2P3 THOC5 SNX14 RTCB RNF20 VPS35 ZNF845 AC013264.1 ZNF565 TSNAX-DISC1 RP11-23J9.7 ZNF214 EXOC4 ZFP69 RARS1 DCAF13P3 PARG FARS2 TMX2P1 ZNF616
ZFP1 AASDH ZNF547 RNF14 PRIMPOL TNPO3 C2orf42 INTS13 CTD-2339M3.1 TP53BP1 PMS2P4 AL109923.1 RP11-463D19.2 THAP9 ORC5 ZNF304 PLRG1 ACTR8 PRH1-PRR4 ZKSCAN5 KANSL2 AAGAB LARS2 FANCB ZNF221
TRIM32 ODAD1 WARS2 CLNS1A ZNF484 GS1-124K5.12 ZNF695 HBS1L HNRNPF OSGEPL1 UBC ZNF607 BTBD8 POLR1B ANKMY2 CCNYL2 CCT5P1 PHKA1P1 ACTRT3 TMLHE HACD3 VPS16 ZSCAN20 M6PR RP11-618P13.1
TBC1D26 IARS1 AC064850.4 RP11-198M15.1 CHCHD3 KRT18P37 TXLNA CCDC138 CPSF3 FBXO38 ZNF420 AC096949.1 RP11-500M8.7 GNAI3 RPN1 COPB2 ACTL6A GPHRB PMS2 POU5F1P5 PCID2 VIPAS39 GNL3L AP000654.5 BTD
UMPS SDHAP3 RP11-1415C14.4 ELP2 GAPDHP39 EIF4B TMEM101 AARS1 ZMYM1 SLC6A2 ABCA17P AL022067.1 LDAH CAND1 APTX AC125232.1 NECTIN4 NBAS PMS2P7 ZNF343 RNGTT HTATSF1P2 KLF17 ACTG1P20 RP11-560B16.5
STN1 KRT18P7 GMPR2 TASP1 MED23 ZW10 BEX5 ZNF625 RP11-1415C14.3 MTIF2 ZFYVE9 MCCC1 RBBP4P2 ERICH6 ZNF816-ZNF321P ARFGAP2 CTD-2666L21.1 PKD1L3 SRBD1 TAF1A RP11-744K17.8 RAB41 LARS1 ALDH18A1 NUP54
SLC25A14 EIF2B3 RP11-62J1.3 DBIL5P DHX40 CH17-39B16.1 RP11-26H16.1 AC092835.2 RP11-56B16.2 STMN1P1 RP11-407P15.1 RP11-522B15.6 TARS1 GLRX3P2 AC006116.27 RP11-355O1.7 DOCK1 TSPAN1 ZNF816 TRIM60P14 NARS1 CSDE1 ERMARD CLCN3P1 AKAP17BP
RP11-278C7.1 DUTP1 RP11-144O23.8 ESYT1 HLTF RHOQP1 AP000866.1 OSTCP6 C12orf56 ZCCHC4 ANKFN1 RPS7P15 MSANTD4 ACSBG2 CTD-2192J16.20 CCDC169-SOHLH2 RP11-1021N1.1 NDUFAF4P2 RP11-809H16.3 PSMD14 EPRS1 NUDCD3 RP11-142C4.4 VDAC1P11 TMPRSS15
DENND10P1 MAGOH3P KIF4B LDHB MKS1 RP11-101E3.5 POC5 C4orf50 DHX32 RP11-366M4.11 RP13-926M18.1 RP1-309K20.6 COX15 GRM5 RP11-382J24.2 WDR48 AP1B1P1 RANBP6 HNRNPDLP2 RP13-228J13.5 AC009263.2 ULK4 SF3B3 RP11-84C10.1 MDGA2
KRT18P28 C14orf39 ERCC3 VDAC3 RPF2P1 ZNF876P WDFY1 HSD17B4 NLRP13 RIBC2 ATP6V0E1P2 FSBP NUP37 APELA COX6A1P3 WDR3 NPM1P31 CYP51A1P1 ZFP69B FDPSP3 RP3-455H14.1 WDHD1 GLULP6 RPS3AP32 MED28P8
RP11-1070B7.3 SEPTIN14P1 DSG4 RP11-83J16.3 RP11-321L2.3 IDH1 RP11-552J9.9 RP11-429P7.1 OR5AZ1P RP11-477G18.2 OR4F4 SDAD1P3 AP000275.64 SPAG11A NPM1P28 TAGLN2P1 AP000593.5 RP11-170L3.7 ELP4 THAP12P5 OR4F17 ABCD1P2 RPL13AP17 ARL2BPP6 SEPTIN14P24
RP11-812E19.5 TRMT61B RP11-359P18.1 OR4F5 AC011998.2 OR11K2P CTC-523E23.10 DDB1 RP11-486M3.2 RPL23AP29 XXBAC-BPGBPG24O18.1 HMGN2P19 RP11-42O15.2 SLC25A5P4 VPS26AP1 H2AZP3 GAPDHP31 SNX6P1 HMGB1P42 NUP133 CTB-1144G6.5 RP11-90E9.1 RBISP1 HMGB1P48 GAPDHP76
